Organism: Homo sapiens
Source: Harmonizome dataset Biocarta Pathways
Set type: pathway
Association: protein-pathway associations from curated pathways
Measurement: association by literature curation

Genes (14):
- PRKAR1B (protein kinase cAMP-dependent type I regulatory subunit beta)
- EP300 (EP300 lysine acetyltransferase)
- RXRA (retinoid X receptor alpha)
- PRKACG (protein kinase cAMP-activated catalytic subunit gamma)
- NCOA3 (nuclear receptor coactivator 3)
- PRKACB (protein kinase cAMP-activated catalytic subunit beta)
- CARM1 (coactivator associated arginine methyltransferase 1)
- CREBBP (CREB binding lysine acetyltransferase)
- RARA (retinoic acid receptor alpha)
- PRKAR2A (protein kinase cAMP-dependent type II regulatory subunit alpha)
- CREB1 (cAMP responsive element binding protein 1)
- PRKAR1A (protein kinase cAMP-dependent type I regulatory subunit alpha)
- BCL2 (BCL2 apoptosis regulator)
- PRKAR2B (protein kinase cAMP-dependent type II regulatory subunit beta)

Set: transcription regulation by methyltransferase of carm1
Link: http://cgap.nci.nih.gov/Pathways/BioCarta/h_carm1Pathway
